CELF5
Homo sapiens, Enrichr library BioPlex 2017

Set type: proteins that physically interact with the named protein or belong to its complex
Resource: http://bioplex.hms.harvard.edu/

Genes (13):
- ATXN2 (ataxin 2)
- CASC3 (CASC3 exon junction complex subunit)
- CELF3 (CUGBP Elav-like family member 3)
- ELAVL2 (ELAV like RNA binding protein 2)
- ERI3 (ERI1 exoribonuclease family member 3)
- IARS2 (isoleucyl-tRNA synthetase 2, mitochondrial)
- PAIP1 (poly(A) binding protein interacting protein 1)
- PAIP2B (poly(A) binding protein interacting protein 2B)
- PUM1 (pumilio RNA binding family member 1)
- PUM2 (pumilio RNA binding family member 2)
- SMAP2 (small ArfGAP2)
- TNKS (tankyrase)
- TNKS2 (tankyrase 2)
